Transcription factor: SIX5 (SIX homeobox 5)
Species: Homo sapiens
Database: ChEA3 tissue library, urinary
Content: genes co-expressed with the factor in samples of this tissue

Co-expressed genes (300):
ANO8 ARHGAP33 PLPPR3 B4GALNT4 UNCX CNTFR PTOV1 PAX2 BAHCC1 SRF MIB2 HOXC6 PCBP4 NR2F1 HOXC5 HOXC4 SSBP4 CDH24 PTMS COL9A2 FBN3 EFS REC8 ECEL1 PIANP
BRSK1 HOXC10 PCED1A HOXD9 SCX UBALD1 CRTC1 MMP23B SIX2 AKAP8L HEXD ROR2 HOXA4 TRPM5 EBF4 C20orf96 SHC2 SHISA8 HOXB5 FIZ1 EYA1 NLGN2 HOXA5 GPR173 CROCC
DLG4 ATN1 C2CD4C ZSCAN1 SSBP3 HOXA3 ZBTB46 HOXD11 RHPN1 ST8SIA2 SLC22A17 MAGED4B FGF17 HOXD10 TSPOAP1 SLIT1 SPSB3 DMPK RP13-608F4.5 SMO MATCAP1 TRABD2B JUND H1-10 SPPL2B
SOBP CLASRP SMARCD3 ADGRL1 AGER COL13A1 COL2A1 RP11-1212A22.4 NPIPP1 AC009336.19 PRRT2 GIGYF1 ERF MAPK8IP1 CCDC74B CCDC154 AC138969.4 SCNN1D PABPN1 ULK1 PCDHGC3 SHD SAMD11 MEOX1 CDK3
NNAT RTL5 PRR36 MDK CACNA1H SYNGAP1 KCNH2 IZUMO4 LRRC4B KCNN1 TTC28 TBKBP1 MAP2K7 GTF2IRD1 TSC2 ATXN7L2 EVL FAM171A2 GABBR1 DENND6B HOXD4 ATAT1 LRCH4 PACS2 DISP3
CH17-5A7.1 UNK NPAS4 DTX3 NAB2 INTS15 FGD1 NFATC4 PLEKHG2 RFX1 ZNF316 CDH20 ZNF362 EHMT2 MEX3A TEAD2 C1QTNF4 LPAR2 COL26A1 YJU2B MEF2B FBRSL1 TMEM240 BOC CDK10
ZNF385C BMPER SEMA6C BRAT1 GNB3 CEP131 HOXB6 GRAMD1A SOX12 ATG4B CTXN1 H2BW2 ELAVL4 COL11A2 ABCA2 SPSB4 MTA1 ADAMTS13 FOXC2 TMEM259 MLLT1 PLA2G4B DMRT3 NPIPA1 RRP7BP
LYPD1 ZNF423 UNC5B GDNF ZNF579 CBX8 TMEM178A CIC HOXC8 DCAF15 BGLAP INPPL1 DPYSL4 RING1 RHOT2 MSI1 RARA SH2B1 CACNB1 PLEKHG4B APBB3 RP11-57G22.1 ZNF516 GOLGA2P7 AUTS2
KDM2B AL513523.1 AL513523.2 NOP53 ITGA8 ADAMTS10 COL9A1 MED25 BICRA RNF44 CENPT ZNF517 PKDCC TNFRSF25 MAMSTR ZSCAN18 KNDC1 FAM193B BTBD2 ACAP3 PICK1 CACNB3 PIAS4 WASF3 IP6K2
FAM156B SAMD1 RCOR2 ETV4 RFNG ARHGAP39 HOXC9 MXD3 CCDC88C DYRK1B NR2F2 ARMC5 ANKRD13B ZNF467 SNRNP70 KCNE5 DNM1 USF2 CPSF1 OR51A3P PRSS50 VSTM2B WASH7P MEX3D B4GALNT3
MFAP2 ADM5 UNC5C CITED1 WASHC1 SRRT AKAP17A ZNF219 LZTS2 DBN1 PHF1 PNKP ZFTA IFT140 KMT5C RAB11B BCL7A DXO PPP1R12C CHTF18 WASH2P ISYNA1 CSNK1G2 MEIS3 TCF3
KB-1269D1.8 PCDH15 MAMDC4 HMG20B NCKAP5L ANKRD11 PI4KAP2 ZFPM1 TAF1C TCEA2 NPIPB11 GPSM1 FO538757.1 OR51A7 MEIS1 RP11-231C14.4 PPP2R3B CNIH2 EFNB3 ST6GALNAC4P1 CYTH2 CTC-281F24.5 NCAM1 SEMA4C RP11-129O7.2
